Organism: Mus musculus
Source: miEAA, RNALocate mature

microRNAs (73):
- mmu-miR-30c-5p
- mmu-miR-145a-5p
- mmu-miR-470-5p
- mmu-miR-30e-5p
- mmu-miR-23b-3p
- mmu-miR-296-5p
- mmu-miR-21a-3p
- mmu-let-7g-5p
- mmu-miR-370-3p
- mmu-miR-27a-3p
- mmu-miR-669b-5p
- mmu-let-7a-5p
- mmu-miR-703
- mmu-miR-16-5p
- mmu-miR-125b-5p
- mmu-miR-721
- mmu-miR-762
- mmu-miR-155-5p
- mmu-miR-1898
- mmu-miR-1a-3p
- mmu-miR-691
- mmu-miR-26a-5p
- mmu-miR-29c-3p
- mmu-miR-378a-3p
- mmu-miR-1895
- mmu-miR-711
- mmu-miR-154-5p
- mmu-miR-22-3p
- mmu-miR-130a-3p
- mmu-miR-193b-3p
- mmu-miR-1902
- mmu-miR-705
- mmu-miR-743a-3p
- mmu-miR-99a-5p
- mmu-miR-221-3p
- mmu-miR-149-3p
- mmu-miR-1904
- mmu-miR-1224-5p
- mmu-let-7d-5p
- mmu-miR-23a-3p
- mmu-miR-196a-5p
- mmu-miR-680
- mmu-miR-667-3p
- mmu-miR-188-5p
- mmu-miR-24-3p
- mmu-miR-15a-5p
- mmu-let-7f-5p
- mmu-miR-29b-3p
- mmu-miR-298-5p
- mmu-miR-219a-5p
- mmu-miR-31-5p
- mmu-miR-21a-5p
- mmu-miR-27b-3p
- mmu-miR-19a-3p
- mmu-miR-122-5p
- mmu-miR-1906
- mmu-miR-101b-3p
- mmu-miR-139-5p
- mmu-miR-125a-5p
- mmu-miR-185-5p
- mmu-let-7e-5p
- mmu-miR-7b-5p
- mmu-miR-181b-5p
- mmu-miR-33-5p
- mmu-miR-195a-5p
- mmu-miR-451a
- mmu-miR-143-3p
- mmu-miR-709
- mmu-miR-690
- mmu-miR-192-5p
- mmu-miR-15b-5p
- mmu-miR-19b-3p
- mmu-miR-494-3p

microRNA set: Nucleus
